Organism: Rattus norvegicus
Source: Gene Ontology annotations
Aspect: molecular function
Evidence codes: IBA biological aspect of ancestor; IEA electronic annotation; ISO sequence orthology; ISS sequence or structural similarity

Genes annotated directly (1):
- Ntaq1 (N-terminal glutamine amidase 1): enables, IEA; ISS; IBA; ISO

GO term: protein-N-terminal glutamine amidohydrolase activity
Catalysis of the reaction: N-terminal L-glutaminyl-[protein] + H2O = N-terminal L-glutamyl-[protein] + NH4+. This reaction is the deamidation of an N-terminal glutamine residue of a protein.
Identifier: GO:0070773
Synonyms: NtQ-amidase activity
Parent terms: is a hydrolase activity, acting on carbon-nitrogen (but not peptide) bonds, in linear amides; is a catalytic activity, acting on a protein
